# PMC3430588-1477-3155-10-16-S3.pdf-18-PIM3 PIM3

Organism: Homo sapiens
Source: Enrichr library Rummagene kinases
Set type: gene sets mined from supplementary tables of open-access papers
Resource: https://rummagene.com/

Genes (25):
- ADGRF4 (adhesion G protein-coupled receptor F4)
- ADGRG2 (adhesion G protein-coupled receptor G2)
- ATF3 (activating transcription factor 3)
- CMBL (carboxymethylenebutenolidase homolog)
- COMMD7 (COMM domain containing 7)
- CRYBB3 (crystallin beta B3)
- CSTB (cystatin B)
- CTNS (cystinosin, lysosomal cystine transporter)
- DYSF (dysferlin)
- FTH1 (ferritin heavy chain 1)
- GAB2 (GRB2 associated binding protein 2)
- GAB4 (GRB2 associated binding protein family member 4)
- GMPR (guanosine monophosphate reductase)
- GPR160 (G protein-coupled receptor 160)
- GRK3 (G protein-coupled receptor kinase 3)
- HES6 (hes family bHLH transcription factor 6)
- MBD5 (methyl-CpG binding domain protein 5)
- MCOLN1 (mucolipin TRP cation channel 1)
- NUAK2 (NUAK family kinase 2)
- PLEKHF1 (pleckstrin homology and FYVE domain containing 1)
- RBPMS (RNA binding protein, mRNA processing factor)
- RPS27L (ribosomal protein S27 like)
- SGIP1 (SH3GL interacting endocytic adaptor 1)
- TPGS1 (tubulin polyglutamylase complex subunit 1)
- TXNRD1 (thioredoxin reductase 1)

Study: PMC3430588
